# Microglial cell, Pluripotent stem cell

Organism: Homo sapiens
Source: CellMarker 2.0
Tissue: Pluripotent stem cell
Condition: normal

Marker genes (4):
- AIF1 (allograft inflammatory factor 1): reported as IBA1; experiment (PMID 32220329)
- CX3CR1 (C-X3-C motif chemokine receptor 1): experiment (PMID 32220329)
- P2RY12 (purinergic receptor P2Y12): experiment (PMID 32220329)
- TMEM119 (transmembrane protein 119): experiment (PMID 32220329)

Cell Ontology: CL:0000129
Papers: Neuroinflammation and EIF4 Signaling Persist despite Antiretroviral Treatment in an hiPSC Tri-culture Model of HIV Infection. Stem cell reports 2020 (PMID 32220329)
